Kinase: NEK1 (NIMA related kinase 1)
Organism: Homo sapiens
Source: KEA3, NetworKIN library
Content: substrates predicted by NetworKIN

Predicted substrates (22):
TSC2, SUFU, RABEP1, MRE11, NCAPD2, HNRNPA1, YWHAH, FEZ1, PPP1R15A, CTNNAL1, ATRX, SAP30L, CSN2, XRCC2, CEBPB, PPP2R5A, HERC1, TP53BP1, PRKRA, PATJ, NEK1, VDAC1
